# inward rectifying potassium channel

Organism: Rattus norvegicus
Source: Gene Ontology annotations
Aspect: cellular component
Evidence codes: IDA direct assay; IEA electronic annotation; IPI physical interaction; ISO sequence orthology; TAS traceable author statement

A protein complex that comprises four pore-forming (Kir6.x) and four regulatory sulphonylurea receptor (SURx) subunits and forms a transmembrane channel through which ions may pass. The opening and closing of the channel is regulated by ATP: binding of ATP to the Kir6.x subunit inhibits channel activity, whereas binding of Mg2+-complexed ATP or ADP to the SURx subunit stimulates channel activity.

Genes annotated directly (4):
- Abcc8 (ATP binding cassette subfamily C member 8): part of, IDA PMID:24114458; IEA; ISO
- Abcc9 (ATP binding cassette subfamily C member 9): part of, TAS PMID:11967023; IDA PMID:8630239; IEA; ISO
- Kcnj8 (potassium inwardly-rectifying channel, subfamily J, member 8): part of, IDA PMID:17097686; IEA; ISO
- Kcnj11 (potassium inwardly-rectifying channel, subfamily J, member 11): part of, IDA PMID:17097686; IPI PMID:25236767; IEA; ISO

Identifier: GO:0008282
Synonyms: ATP-sensitive potassium channel complex; inward rectifying K+ channel
Parent terms: is a potassium channel complex; is a plasma membrane protein complex
